PMC6120446-peerj-06-5527-s009.xlsx-FL up-regulated-Symbol
Homo sapiens, Enrichr library Rummagene signatures

Study: PMC6120446
Set type: gene sets mined from supplementary tables of open-access papers
Resource: https://rummagene.com/

Labelled up (598):
ABAT, ABCE1, ABCG2, ABRAXAS1, ACAA2, ACLY, ACO2, ACOT9, ACSM3, ACTR2, ACTR6, ADCY7, ADD3, AGPAT5, AGTPBP1, AHCY, AIF1, AK2, AKIRIN1, ALAS1, ALDH1B1, ALDOA, ALDOC, ALG1, ALG1L2,
ALG8, ALOX12, ANXA2, ANXA2P2, ANXA5, APOBEC3B, APOBEC3D, APOBEC3F, APOBEC3G, APOBEC3H, APOOL, APP, APPL1, ARCN1, ARHGAP18, ARHGDIB, ARID3A, ATIC, ATP11A, ATP1B1, ATP2A2, ATP5MC1, ATP5MJ, ATP8B2, ATR,
ATXN10, AVEN, BAG3, BCAT1, BCCIP, BCKDHB, BIN2, BMS1, BNIP3, BRWD3, C1QBP, CANX, CBFB, CBL, CCDC43, CCDC50, CCDC68, CCL2, CCNB1IP1, CCNJ, CCR7, CCT3, CCT7, CCT8, CD109,
CD14, CD53, CD68, CDC123, CDCA7, CDIN1, CEBPD, CELF2, CEMIP2, CENPV, CHCHD1, CHD4, CHD7, CITED2, CLEC5A, CLEC7A, CLUH, CNRIP1, COL4A5, CORO1C, COX18, COX6A1, CPED1, CPT2, CRYZ,
CTH, CTSC, CTSG, CTSS, CUL4A, CYBB, CYRIB, DAD1, DARS1, DCPH1, DDX10, DDX18, DDX19B, DDX21, DENND5A, DERL1, DHCR24, DHPS, DHRS11, DHX36, DIAPH2, DICER1, DIMT1, DIS3, DLAT,
DMXL2, DNAJA2, DNMBP, DOCK2, DPP3, DZIP3, E2F3, EBNA1BP2, ECHDC1, EEIG2, EFTUD2, EGLN1, EGR1, EI24, EIF1AX, EIF1AY, EIF2B3, EIF2S3, EIF2S3B, EIF3G, EIF3I, EIF3M, EIF5B, ELF1, EMC1,
EML4, ENO1, ENTPD7, EPB41L5, EPCAM, ERAL1, ERO1A, ESF1, EXOSC3, FABP5, FABP5P3, FAH, FAM117B, FAM162A, FAM171A1, FAR2, FBL, FBN1, FCER1G, FCN1, FCN2, FH, FLNA, FOCAD, FPR1,
FUCA2, FZD3, GATA5, GATC, GBE1, GEMIN5, GEMIN7, GFM1, GLUD1, GLUD2, GNL3, GNPNAT1, GOPC, GOT2, GPATCH4, GPHN, GPI, GPNMB, GRB2, GRPEL1, GRWD1, GSR, GSTO1, GSTP1, GTF3A,
GTPBP4, GTPBP8, GUF1, GYG1, HACD3, HBE1, HBG1, HBG2, HBZ, HCLS1, HDDC2, HDHD2, HDHD5, HEATR1, HEY2, HIF3A, HIGD2A, HIGD2B, HK2, HMGA1, HMGCS1, HMGN3, HNRNPDL, HOMER1, HPGD,
HPGDS, HS2ST1, HSD17B7, HSP90AB1, HSP90AB3P, HSP90B1, HSP90B2P, HSPA4, HSPA4L, IARS2, ICAM4, IDH3A, IGF2BP1, IGF2BP3, IMPACT, IMPDH2, INTS13, INTS9, INVS, IPO5, IQGAP1, IQGAP2, ITGA5, ITGAV, ITM2A,
KBTBD8, KCNE3, KNOP1, KPNB1, KRT13, KRT19, KSR1, LAPTM4B, LAPTM5, LCP1, LDHA, LDHB, LDLRAD3, LGALS1, LIN28B, LMAN1, LOX, LRPPRC, LRRC34, LRRC47, LRRC59, LRRC8D, LTV1, LYAR, LYN,
LYPLA1, LYZ, MAK16, MANSC1, MAPKAPK3, MARCHF3, MAVS, MAX, MBTPS1, MBTPS2, MCCC2, MCMBP, MDH2, ME2, METAP1, MGST1, MIMS1, MIPEP, MLLT3, MMP14, MMP9, MNDA, MNS1, MPEG1, MPI,
MPO, MRM1, MRPL11, MRPL12, MRPL15, MRPL16, MRPL2, MRPL35, MRPL4, MRPL40, MRPL58, MRPS15, MRPS23, MRPS27, MRPS28, MRPS35, MRPS7, MRTO4, MSN, MT1X, MT2A, MTHFD1, MTR, MYDGF, NAA15,
NAIP, NAMPT, NAT10, NAXE, NCKAP1, NDRG3, NDUFA9, NDUFAF1, NETO2, NFIL3, NME1-NME2, NME2, NME2P1, NOAZFP, NOB1, NOC3L, NOL10, NOL7, NOLC1, NOP14, NOP16, NOP2, NR2F6, NSMAF, NSUN2,
NT5C2, NT5DC2, NUCLEOLIN, NUFIP1, NUS1, NXF3, OBSCN, OGFOD1, OLR1, OTULINL, OXA1L, PAICS, PARK7, PBDC1, PCGF5, PDCD11, PDCD4, PDCD5, PDE3B, PDK1, PEBP1, PES1, PFAS, PFN1, PGGT1B,
PGK1, PGRMC1, PHB1, PHGDH, PHOSPHO1, PIK3R1, PKLR, PKM, PLA2G7, PLAC8, PLAG1, PLAGL1, PLD1, PLEK, PLIN2, PLXDC2, PLXNC1, PM20D2, PMPCA, PNKD, PNMT, PNO1, PNPT1, POGLUT2, POLR1B,
POLR1C, POLR1F, POLR3B, PPA1, PPAT, PPIB, PPIF, PPIL1, PRDX1, PRDX5, PREP, PRKAR2A, PRKCA, PRKD3, PRMT5, PROS1, PRPF19, PRRC2C, PRTN3, PRXL2A, PSMB2, PSMC4, PSME3, PTPRC, PTPRJ,
PUM3, PUS7, PWP1, PYHIN1, QPRT, QRSL1, RAB31, RABGGTB, RAMAC, RAMACL, RANGRF, RAVER2, RBM28, RCHY1, REPS1, RFK, RHOBTB3, RICTOR, RIDA, RIOK1, RNASE6, ROBO1, RPAP3, RPN2, RPS23,
RRP1B, RRS1, RSL1D1, RTCB, RUNX1T1, RUVBL2, RWDD2B, S100A8, S100A9, SACK1A, SACS, SAMHD1, SBNO1, SCD, SDAD1, SDHAF3, SEC11A, SEH1L, SERPINB1, SERPINB6, SERPINF1, SERPINI1, SFXN2, SFXN4, SHLD2,
SIGMAR1, SKIL, SKP2, SLC16A1, SLC16A9, SLC25A17, SLC25A32, SLC25A33, SLC27A2, SLC2A14, SLC2A3, SLC30A10, SLC35B4, SLC38A1, SLC38A5, SLC39A6, SLCO4C1, SLIRP, SMAD6, SMARCC1, SMIM13, SMYD2, SNAP23, SNRPC, SNRPD1,
SNX5, SORD, SORT1, SP110, SPP1, SPRED1, SPTSSA, SRFBP1, SRM, STAP1, STARD3NL, STARD7, STAT3, STAT5A, STK10, STK26, STON2, SUPV3L1, SYNCRIP, TAF1D, TAGLN2, TANC1, TBC1D12, TBC1D4, TBK1,
TET1, TEX9, TFAM, TGFBR1, THBS1, THEM4, TIMM50, TIMP3, TKT, TLR8, TMED8, TMEM126A, TMEM33, TMEM45A, TMEM69, TMEM97, TMSB10, TNIK, TNPO1, TOMM40, TOMM5, TRAP1, TRAPPC2L, TREML2, TRIB2,
TRIM44, TRMT1, TRMT6, TRUB2, TSLIG3A, TSPAN3, TSPAN32, TSPAN6, TSR1, TTC27, TTLL4, TUBB1, TUBB6, TUBD1, TUBGCP2, TUFM, TULP4, TXN, TYW3, UBA5, UBE2E2, UCHL3, UMPS, USP10, USP28,
UTP11, UTP15, UTP20, UTP4, VCAN, VDAC1, VIM, VPS33A, WARS2, WDR12, WDR3, WDR36, WDR43, WDR45B, XRN2, YWHAB, ZBTB10, ZBTB34, ZCCHC17, ZDHHC16, ZMYM4, ZNF322, ZSWIM7
